peptide modification
Danio rerio, Gene Ontology annotations

The covalent alteration of one or more amino acid residues within a peptide, resulting in a change in the properties of that peptide.

Identifier: GO:0031179
Parent terms: is a peptide metabolic process
Child terms with annotated genes: peptide amidation (1)
Aspect: biological process
Evidence codes: IBA biological aspect of ancestor; IEA electronic annotation

Genes annotated directly (4):
- si:dkey-222h21.12 (si:dkey-222h21.12): involved in, IBA
- ggt1a (gamma-glutamyltransferase 1a): involved in, IBA
- lancl2 (LanC like glutathione S-transferase 2): involved in, IEA
- lancl1 (LanC antibiotic synthetase component C-like 1 (bacterial)): involved in, IEA

Further genes annotated to more specific terms (1):
pam
